globus pallidus
Mus musculus, Alliance of Genome Resources curated wild-type expression

Identifier: EMAPA:35380
Parent terms: part of pallidum
Child terms with annotated genes: lateral globus pallidus (1)
Aspect: anatomical structure

Genes expressed here (103):
- Adcy1 (adenylate cyclase 1): (TS28, RNA in situ) PMID:15844169; (TS28, RNA in situ) PMID:16615126
- Adcy5 (adenylate cyclase 5): (TS28, RNA in situ) PMID:16615126
- Adcy8 (adenylate cyclase 8): (TS28, RNA in situ) PMID:15844169
- Arx (aristaless related homeobox): (TS23, RNA in situ) PMID:19386638
- B3gat1 (beta-1,3-glucuronyltransferase 1): (TS28, immunohistochemistry) PMID:19892785
- Bsg (basigin): (TS28, RNA in situ) PMID:9572580
- Casp3 (caspase 3): (TS26, immunohistochemistry) PMID:32561725
- Cdh18 (cadherin 18): (TS23, RNA in situ) PMID:21862448; (TS25, RNA in situ) PMID:21862448
- Cdh8 (cadherin 8): (TS23, RNA in situ) PMID:19386638
- Cited1 (Cbp/p300-interacting transactivator with Glu/Asp-rich carboxy-terminal domain 1): (TS27, RNA in situ) PMID:17047318; (TS28, RNA in situ) PMID:17047318
- Crhr1 (corticotropin releasing hormone receptor 1): (TS28, RNA in situ) PMID:29786085
- Csmd3 (CUB and Sushi multiple domains 3): (TS22, RNA in situ) PMID:21862448; (TS23, RNA in situ) PMID:21862448
- Cul5 (cullin 5): (TS27, knock-in reporter) PMID:30269386; (TS28, knock-in reporter) PMID:30269386
- Cygb (cytoglobin): (TS28, RNA in situ) PMID:16899760
- Dlx1 (distal-less homeobox 1): (TS23, RNA in situ) PMID:19386638
- Dmrtb1 (DMRT-like family B with proline-rich C-terminal, 1): (TS26, RNA in situ) PMID:41630050
- Elfn1 (leucine rich repeat and fibronectin type III, extracellular 1): (TS28, immunohistochemistry) PMID:25047565; (TS28, western) PMID:25047565
- Elmo1 (engulfment and cell motility 1): (TS28, RNA in situ) PMID:31521773
- Elmo2 (engulfment and cell motility 2): (TS28, RNA in situ) PMID:31521773
- Elmo3 (engulfment and cell motility 3): (TS28, RNA in situ) PMID:31521773
- Enah (ENAH actin regulator): (TS28, knock-in reporter) PMID:10069337
- Epha4 (Eph receptor A4): (TS27, immunohistochemistry) PMID:14516691; (TS28, immunohistochemistry) PMID:14516691
- Epha5 (Eph receptor A5): (TS28, RNA in situ) PMID:19326470; (TS28, knock-in reporter) PMID:19326470
- Etv1 (ets variant 1): (TS23, RNA in situ) PMID:19386638; (TS23, RNA in situ) PMID:35377797
- Flrt3 (fibronectin leucine rich transmembrane protein 3): (TS23, RNA in situ) PMID:21673655
- Foxo1 (forkhead box O1): (TS28, immunohistochemistry) PMID:28213137
- Gabra5 (gamma-aminobutyric acid type A receptor subunit alpha 5): (TS23, RNA in situ) PMID:21862448
- Gad1 (glutamate decarboxylase 1): (TS23, RNA in situ) PMID:19386638; (TS22, RNA in situ) PMID:14975719
- Gbx1 (gastrulation brain homeobox 1): (TS23, RNA in situ) PMID:19386638; (TS23, RNA in situ) PMID:35377797
- Gbx2 (gastrulation brain homeobox 2): (TS23, RNA in situ) PMID:35377797; (TS23, RNA in situ) PMID:30377227; 1 more
- Gpr155 (G protein-coupled receptor 155): (TS28, RNA in situ) PMID:20537985
- Hspb8 (heat shock protein family B (small) member 8): (TS26, RNA in situ) PMID:22213583; (TS28, RNA in situ) PMID:22213583
- Htr1a (5-hydroxytryptamine (serotonin) receptor 1A): (TS24, RNA in situ) PMID:16824687; (TS27, RNA in situ) PMID:16824687; 1 more
- Htr1b (5-hydroxytryptamine (serotonin) receptor 1B): (TS27, RNA in situ) PMID:16824687; (TS24, RNA in situ) PMID:16824687; 1 more
- Htr1d (5-hydroxytryptamine (serotonin) receptor 1D): (TS22, RNA in situ) PMID:16824687; (TS27, RNA in situ) PMID:16824687; 1 more
- Htr1f (5-hydroxytryptamine (serotonin) receptor 1F): (TS27, RNA in situ) PMID:16824687; (TS22, RNA in situ) PMID:16824687; 1 more
- Kcnip3 (Kv channel interacting protein 3, calsenilin): (TS28, RNA in situ) PMID:11161465
- Lhx6 (LIM homeobox protein 6): (TS22, RNA in situ) PMID:21435555; (TS23, RNA in situ) PMID:19386638
- Lhx8 (LIM homeobox protein 8): (TS23, RNA in situ) PMID:30377227; (TS23, RNA in situ) PMID:19386638; 1 more
- Lingo1 (leucine rich repeat and Ig domain containing 1): (TS24, immunohistochemistry) PMID:18186492; (TS28, immunohistochemistry) PMID:18186492; 1 more
- Lmo3 (LIM domain only 3): (TS23, RNA in situ) PMID:15295034; (TS23, RNA in situ) PMID:19386638
- Lmo4 (LIM domain only 4): (TS22, RNA in situ) PMID:10512198
- Ltk (leukocyte tyrosine kinase): (TS23, RNA in situ) PMID:37291945
- Mbp (myelin basic protein): (TS28, immunohistochemistry) PMID:18490449
- Mef2a (myocyte enhancer factor 2A): (TS28, immunohistochemistry) PMID:9013788
- Meis1 (Meis homeobox 1): (TS23, RNA in situ) PMID:19386638
- Mirlet7d (microRNA let7d): (TS24, RNA in situ) PMID:31653921; (TS27, RNA in situ) PMID:31653921
- Msi2 (musashi RNA-binding protein 2): (TS28, immunohistochemistry) PMID:11588182
- Mtmr2 (myotubularin related protein 2): (TS28, RNA in situ) PMID:12045210
- Nkx2-1 (NK2 homeobox 1): (TS22, RNA in situ) PMID:25641263; (TS26, immunohistochemistry) PMID:32561725; 2 more
- Nme1 (NME/NM23 nucleoside diphosphate kinase 1): (TS27, RNA in situ) PMID:17033939
- Nos1 (nitric oxide synthase 1, neuronal): (TS27, immunohistochemistry) PMID:22262671
- Npc1 (NPC intracellular cholesterol transporter 1): (TS28, RNA in situ) PMID:10936208
- Npy2r (neuropeptide Y receptor Y2): (TS28, RNA in situ) PMID:9722158
- Ntn1 (netrin 1): (TS22, RNA in situ) PMID:30177526
- Ntrk1 (neurotrophic tyrosine kinase, receptor, type 1): (TS23, RNA in situ) PMID:35377797
- Opalin (oligodendrocytic myelin paranodal and inner loop protein): (TS28, immunohistochemistry) PMID:18490449
- Oprd1 (opioid receptor, delta 1): (TS25, RNA in situ) PMID:9502813
- Pbx3 (pre B cell leukemia homeobox 3): (TS23, RNA in situ) PMID:19386638
- Pcdh11x (protocadherin 11 X-linked): (TS27, RNA in situ) PMID:15905963
- Pcdh7 (protocadherin 7): (TS27, RNA in situ) PMID:15905963
- Pcdhga12 (protocadherin gamma subfamily A, 12): (TS26, RNA in situ) PMID:10403819
- Pde2a (phosphodiesterase 2A, cGMP-stimulated): (TS28, immunohistochemistry) PMID:19506089
- Podxl (podocalyxin-like): (TS27, RNA in situ) PMID:15661640; (TS28, RNA in situ) PMID:15661640
- Pou3f1 (POU domain, class 3, transcription factor 1): (TS23, RNA in situ) PMID:19386638
- Prkaca (protein kinase, cAMP dependent, catalytic, alpha): (TS28, RNA in situ) PMID:2619996
- Prkacb (protein kinase, cAMP dependent, catalytic, beta): (TS28, RNA in situ) PMID:2619996
- Prkar1a (protein kinase, cAMP dependent regulatory, type I, alpha): (TS28, RNA in situ) PMID:2619996
- Prkar1b (protein kinase, cAMP dependent regulatory, type I beta): (TS28, RNA in situ) PMID:2619996
- Prkar2a (protein kinase, cAMP dependent regulatory, type II alpha): (TS28, RNA in situ) PMID:2619996
- Prkar2b (protein kinase, cAMP dependent regulatory, type II beta): (TS28, RNA in situ) PMID:2619996
- Prkn (parkin RBR E3 ubiquitin protein ligase): (TS28, immunohistochemistry) PMID:11675120
- Prune1 (prune exopolyphosphatase): (TS27, RNA in situ) PMID:17033939
- Rgma (repulsive guidance molecule family member A): (TS28, RNA in situ) PMID:15053976
- Rgmb (repulsive guidance molecule family member B): (TS28, RNA in situ) PMID:15053976
- Robo2 (roundabout guidance receptor 2): (TS23, RNA in situ) PMID:19386638
- Rorb (RAR-related orphan receptor beta): (TS23, RNA in situ) PMID:19386638
- Rxfp3 (relaxin family peptide receptor 3): (TS26, RNA in situ) PMID:15351514; (TS24, RNA in situ) PMID:15351514
- Scg5 (secretogranin V): (TS28, RNA in situ) PMID:7824189
- Sema3a (sema domain, immunoglobulin domain (Ig), short basic domain, secreted, (semaphorin) 3A): (TS23, RNA in situ) PMID:19386638
- Sema4f (sema domain, immunoglobulin domain (Ig), TM domain, and short cytoplasmic domain): (TS27, RNA in situ) PMID:21945643; (TS24, RNA in situ) PMID:21945643; 3 more
- Serpine2 (serine (or cysteine) peptidase inhibitor, clade E, member 2): (TS28, immunohistochemistry) PMID:8306878
- Sfta3 (surfactant associated 3): (TS26, knock-in reporter) PMID:28546511
- Slc17a5 (solute carrier family 17 (anion/sugar transporter), member 5): (TS28, immunohistochemistry) PMID:16023578
- Slc1a2 (solute carrier family 1 (glial high affinity glutamate transporter), member 2): (TS28, RNA in situ) PMID:8601800
- Slc1a3 (solute carrier family 1 (glial high affinity glutamate transporter), member 3): (TS28, RNA in situ) PMID:8601800
- Slc29a4 (solute carrier family 29 (nucleoside transporters), member 4): (TS28, RNA in situ) PMID:17408864
- Slc6a3 (solute carrier family 6 (neurotransmitter transporter, dopamine), member 3): (TS26, immunohistochemistry) PMID:32561725
- Slc6a4 (solute carrier family 6 (neurotransmitter transporter, serotonin), member 4): (TS28, immunohistochemistry) PMID:19625505
- Slc8a1 (solute carrier family 8 (sodium/calcium exchanger), member 1): (TS23, RNA in situ) PMID:21862448; (TS25, RNA in situ) PMID:21862448
- Snca (synuclein, alpha): (TS26, immunohistochemistry) PMID:19885730; (TS22, immunohistochemistry) PMID:19885730; 2 more
- Sorcs1 (sortilin-related VPS10 domain containing receptor 1): (TS26, RNA in situ) PMID:24715575; (TS27, RNA in situ) PMID:11201086
- Sorcs3 (sortilin-related VPS10 domain containing receptor 3): (TS26, RNA in situ) PMID:24715575
- Stx12 (syntaxin 12): (TS28, immunohistochemistry) PMID:12172780
- Tcf4 (transcription factor 4): (TS23, RNA in situ) PMID:19386638
- Tnk2 (tyrosine kinase, non-receptor, 2): (TS27, RNA in situ) PMID:16750431; (TS28, RNA in situ) PMID:16052498; 3 more
- Trio (triple functional domain (PTPRF interacting)): (TS22, RNA in situ) PMID:30177526
- Tshz2 (teashirt zinc finger family member 2): (TS23, RNA in situ) PMID:19386638
- Tspan5 (tetraspanin 5): (TS27, RNA in situ) PMID:11472858; (TS28, RNA in situ) PMID:11472858
- Tspyl2 (TSPY-like 2): (TS28, immunohistochemistry) PMID:16374801
- Ubash3b (ubiquitin associated and SH3 domain containing, B): (TS28, RNA in situ) PMID:15226823
- Unc5b (unc-5 netrin receptor B): (TS23, RNA in situ) PMID:21673655
- Zfp521 (zinc finger protein 521): (TS23, RNA in situ) PMID:19386638
